negative regulation of multicellular organismal process (GO:0051241)
Drosophila melanogaster, FlyEnrichr library GO Biological Process 2018

Set type: genes annotated to a Gene Ontology biological process

Genes (50):
Abd-B Ac76E aop bab1 CG15537 chn crb Dad Delta Dop1R2 dpp ed ex Fbxl4 fkh foxo ft gig gt heca Him hpo InR kibra lark
Mad Med Mer Ms N Pten put Rabex-5 RASSF8 S6kII salm sand sav Sdr shn Sin3A sty Su(H) Tao tkv tor trsn Tsc1 tsh wts
